CTCF ECC1 HG19
Homo sapiens, ChEA3, ENCODE ChIP-seq library

Content: genes bound by the factor in one ENCODE ChIP-seq experiment

Putative targets (1082):
NEMF, SNHG20, SNHG11, RPS19BP1, DENND4B, CCDC80, RSAD1, LPA, APOB, SUOX, RPL36, TDRD7, MTX1, TLR6, PLCD3, FNDC8, PLXNA2, SNCG, SLC36A1, GSTA4, NFATC4, RPP40, SLC22A11, CEACAM5, NEDD4L,
CDC37, ISLR2, APBA2, RNF215, DHRS4, SNORD54, PKN3, DHRS13, SNORA17A, SUFU, DDX11L10, MED4, CLU, C1QC, NUDT8, HES3, SARS2, SRRM3, ZSCAN10, SPG11, MYO18A, MIR638, SLC35E4, ATP6V1G2, DTL,
XKR9, COL23A1, EEF2K, PHKG1, KCNK5, EIF2D, LTBP2, HBQ1, KLHDC10, SAA3P, TAFA2, SGPL1, KLHDC8B, PIEZO1, SPOCD1, RGPD5, HIF1AN, NPY1R, UBE2T, ANTXR1, BCAM, GAREM1, KHNYN, PRKAB2, ZBP1,
RND3, PSTPIP2, TMEM141, ASB6, AHCY, ITLN2, LXN, LTB4R2, HOOK2, POLQ, PADI6, SH3GL1, MIR1322, RASD1, CPNE7, COPZ1, TTC33, TOMM6, TMPRSS9, CATSPERD, CLUL1, PRDM8, DUSP23, FOXA1, IDE,
APBB2, LRIG2, MIR148B, XYLB, PINK1, ANKRD13B, FJX1, SCAND1, SNHG7, MIR4695, CHAF1A, MIR4709, WDR38, PHLDA2, FLT3LG, PRPH, DDX11L2, RRS1, RASIP1, ANKLE1, ZNHIT2, ZNF746, GLTPD2, RILP, GAD1,
CCDC144BP, STK3, HOXD12, ADRM1, APOBEC3B, MAPK1IP1L, NES, POM121L2, KCNH1, RGPD8, CACNA1S, PLCB1, FRMD3, HTR1A, CALB2, NME1, KPTN, CATSPERG, DHX8, ARHGAP22, MRPS12, ZC3H10, ERBB3, ASNSD1, MIR759,
OR2A14, PCDH12, PEX10, TMEM51, FLVCR2, HEYL, HOXB5, SCAI, PCDH1, FCHO2, TCP11, MIR449C, MARK2, SOST, RASGEF1C, RNF207, EIF3F, ARL2, SEC14L1, PPL, VTA1, ANKRD39, CTSO, PARP14, VPS36,
FBXL19-AS1, MIR129-1, MYO1F, GASK1B, SLC26A10P, POC1B, CEACAM6, HINT3, TIPARP, PENK, ELN, SH3KBP1, LRP11, CDK3, GRAMD1C, NSG2, ESYT1, C1QL4, PIP5K1C, NBPF10, C1RL, CBX6, PPP1R3B, STEAP1, SVIL,
CACNB3, ATP1B3, PIP5K1A, AMZ1, EIF1B, GUCY2EP, ABCA2, ANKRD53, FBXO34, CD6, LCOR, VPS4A, RALGDS, GGNBP1, PHLPP1, CCDC144A, TMEM44, TBC1D21, EXOSC8, XXYLT1, AHNAK2, DOC2GP, EXT2, FOXS1, CORIN,
IL1RAPL2, GRK2, CEP70, SUN5, NEK7, EIF3G, MAPK9, ABT1, ABTB2, IGFBP6, GADD45G, NXN, CRYBB2P1, MB, OLFML3, BEST4, ASB16, SEMA5B, MIR29B1, FBXW5, MIR1915, CRY1, DTX4, ARHGAP30, PRSS56,
RARS1, UNC45A, CA14, RPL11, MYCL, FIS1, SLC2A13, BHLHE40, BICDL3P, ALG5, STOML1, EIF1B-AS1, ART4, SEC31B, ADRA1D, DENND6B, ATP5MC2, DAGLA, EID2B, PLXNB3, NOB1, PITPNC1, ZNF251, PARL, DDX23,
CD8A, AHSG, DRC12, TMEM92, STAG1, OMA1, TNFRSF13C, RAMP1, MELTF, ADNP, TAF1C, ELF3, ALG10B, EPHA1, POLR2J4, EFNA4, GBA3, BCO2, ROM1, MAML2, NPFF, DLGAP1-AS1, MIR589, SLC30A5, POC1B-GALNT4,
EPHA4, ANKRD6, KLC2, CPS1-IT1, CRB2, PSMD3, OXTR, MIR3925, TCTN3, ZNF114, RADIL, CARMIL2, CCL27, WIF1, ZMYND10, XCL1, TSHR, CLPB, MATCAP1, KIF26A, HSD17B14, QTRT1, RBM17, TMC7, VSTM2B,
ZNF425, PPARD, IFNG, NSFL1C, ESCO1, GPR142, TESK2, AHCYL1, CEMIP, RAB8A, ATG16L1, COL13A1, IGSF11, RELT, DACT3, TLCD1, TMBIM6, ARG2, NYAP1, KAZALD1, CHRM1, EPB41L4A-AS1, STAT6, CDK5RAP3, APOE,
CEBPE, RPL10A, NTS, TIPARP-AS1, LACTB2, BMP1, FOXD2-AS1, CD160, SNORD124, KCNA2, BHMT, STK17A, PAK6, NPR1, SYS1-DBNDD2, SELENOM, SAMD10, LRRC45, YBX2, DAPK2, ZDHHC1, MIR4784, SEC16A, WNT11, ARMC12,
GRIN2B, STEAP1B, HOXC10, WFDC9, KAT5, MYCNOS, SLIT3, SYNM, ELAVL3, NAPA, ALDH1A2, THBS1, MIR29A, PTK6, PVRIG, ROBO2, OTOP2, GJD3, GGT7, COXFA4L2, GPRC5B, FERMT3, CASP10, GPN3, FNDC5,
CEACAM3, PTPRF, RPS29, PCDHA4, VMO1, AGO2, NGFR, HPX, PPY, COL8A2, ATXN1, ANKRD36, SRGAP1, ERLIN2, LINC00475, MZT2A, GORASP2, ADRA2B, RBM46, U2AF2, FOXD2, ASGR1, LINC00229, AJUBA, MIEN1,
TOR2A, LHFPL7, THAP11, NEURL3, NOC3L, TMEM179B, INTS7, SFTPA1, CILK1, PMPCB, EDAR, KCNG3, RNF41, PCDHGA10, SLC2A4, EPB41L4A, VEGFA, NFKB2, COG1, POLR3A, MIR614, RNF126, RNF224, SNX18, FMNL3,
EPPIN-WFDC6, COL12A1, GPR55, SOCS3, SRRM4, CENPN, OPN5, ZBBX, CDC73, ASIC1, TBC1D8, MIR449A, MAP2, PITPNM1, PRPF6, WDR18, KIF14, SCN3A, ATP5F1D, FITM2, TPH2, FUCA1, RNF24, MIR3678, SUDS3,
THBS3, KMT2B, RHOC, CCDC59, MIR4739, CREM, MIR4672, ABCA3, MRPL39, ELAPOR1, SPATA20, CDH24, FFAR1, YDJC, R3HCC1, TSLIG3C, ARRDC3, ACSS2, NDUFA6, CARM1, POU2F3, COL26A1, PSMC3IP, ARHGEF17, EFHD1,
NHEJ1, MC5R, IGF2, MPC1, MAFA, CHCHD10, INPP4B, MIR1260B, PTPN6, RNF216P1, ATMIN, AARS2, SNORA17B, MIR4664, FXYD3, CCDC144CP, NPBWR1, ZNF212, LONP1, ELOVL2, ATP8B3, MZT2B, DTWD2, HNRNPUL1, CASKIN2,
PPM1J, CYP46A1, RAD52, KDELR1, ANKRD2, RTN4R, C1RL-AS1, ZYX, LIX1, ANKRD36B, DMAC2, GLI1, ACTR1A, MYO1D, UPK2, NUDT15, MIR3654, SPTB, TTC21B, KLHDC9, NBN, NTMT1, IL20, RBM4B, NETO2,
PRSS48, FGF18, SLC25A1, COIL, STAG2, TPGS1, EEIG2, CHPF, NABP2, RPRM, MIR3131, CXCL12, ADCY5, DMTN, BCL2L1, SNORA13, RUFY4, RPS15, PHAX, GLIS2, DUSP16, MIR4323, ALG3, RWDD3, FIGLA,
DLK2, CPNE8, PARP3, HNF1A-AS1, LRRK1, MED23, WNT2B, TTC9B, TM7SF2, ELMO3, ADCY4, ADAMTS16, AMHR2, UCHL3, MYC, USH1G, MIR153-1, CHST13, PRPF18, GRIN3B, SEMA6B, HGFAC, PTPRT, MIR200C, CCDC110,
MIR3158-1, KLHL22, LSM11, GPR156, BECN1, PTGR1, MRPS33, MRPL17, PSMD6, MAP2K7, CDC42EP1, BAIAP2L1, CNEP1R1, POLR3B, CD300LG, SLC37A4, MIR4677, ACBD4, FBXO43, MGRN1, PSORS1C2, SPART-AS1, FAM133B, EPB41L4A-DT, PLXDC1,
TRAPPC3, DGKA, DCTPP1, IRGM, SEMA6A, PTPRE, ATL1, CNNM2, PIGV, KIRREL1, SPECC1, SSBP1, GALNT4, CES3, KDM7A, SCRN2, MYLK4, RBM15B, MIR141, ZNF354A, DNLZ, TSEN54, TMEM82, EPB41L4B, GATAD1,
LDAF1, TUBGCP2, LMOD3, SNORA71E, LRCH1, TRIB1, BPTF, LTBP1, DNM2, PPP6R2, CBL, MRGPRG, ALK, ECE2, ISCU, RHOT2, TIPE2, SEMA5A, DPYSL5, TMEM161A, KCTD6, API5, SSH2, LRRC37A3, TP53I3,
DHX34, DOP1A, PCNA, POU2F2, LINGO1, HSD3B7, DDX18, ABCA17P, RPL26, SH3GLB2, CCDC73, NDUFAB1, FSIP2, CTHRC1, BNIP1, TGM2, LOXHD1, ZNF783, MCIDAS, SPP1, NR6A1, C1QBP, NRXN2, VPS18, SMARCC2,
CASP8, LGR6, MAP3K5, RRP9, ZNF219, CALHM5, PLCL1, PDRG1, GOSR1, GPR160, INTS1, RNF150, KCNK15, GABBR2, MIR615, HYAL2, GPR37L1, MEGF8, MAPKBP1, PARM1, SLC17A7, HDDC3, MIR3158-2, FAM167B, B4GALNT1,
GDF1, PSMG2, ARTN, HIPK2, TRIM47, SPR, METTL5, CCL1, GINS4, PINX1, ELOVL4, CENPB, CERS1, HDAC10, GH1, ISG20L2, LRRC71, MYCN, RAD51D, FGF19, DYRK3, FAM225A, DIP2B, CCDC124, DNMT3A,
ELMOD2, SLC35B1, NECTIN2, RGS3, EFNB1, TOMM40L, SELL, SCAF11, ZNF511, KCND2, MORC2-AS1, MIR193A, NECAB2, SCGB1C1, CNTFR, HAUS7, NME1-NME2, ICAM1, SLC9A4, B4GALT4, CT45A6, DEF6, VPS37D, CSHL1, CTXN1,
TLR10, PIM2, CDC42EP2, SF3A3, ZDHHC8BP, ODAD1, AOC2, TMEM106C, IL27, GLTP, CSMD3, CDKL4, SRXN1, RPS6KA1, LGI4, MRPL4, PRIM2, FXN, EPHB1, RUSC1-AS1, ABCA15P, BRF2, CREB5, MGAT5B, BCR,
MIR1181, SAMD5, AP4E1, TFEB, ATN1, ZNF700, DNAJB2, RSPH6A, CENPS-CORT, CST9, FEM1A, LRRN3, A2ML1, COMTD1, MAPK14, ST8SIA1, RPL38, TP53, SLC11A2, NEK8, MYO7A, IFT46, TMTC2, BEST1, SCNN1G,
OMP, SPRYD7, SLC16A11, HAO2, PDZD9, NR4A1, RHOF, RAC3, NOTUM, MIR375, TEX264, SMPD4, NPDC1, LRP10, PEAR1, CDKN2B, APOO, DLX2, NPR2, SMNDC1, HAS2, UBE4B, PEX26, CCDC83, RRP1,
ADAMTS6, SNRPE, TAGLN, MLF2, CBLN2, C1R, CLDN1, DHRS4L1, RAP2C, MOB3B, ADAMTS7, MIR100HG, CLTB, GCLM, PRICKLE4, SYS1, ERMN, KIFC2, NEK5, UBE3D, CHD9, ZCCHC4, ZNF398, ZAR1L, FGF1,
FES, KCNH4, MRPL38, MIR4253, ARID2, MYO15B, SFTPA2, COL27A1, NPPA-AS1, STX3, ATP6V0CP3, AQP7, DDX47, FAM50B, BCAS4, NPC1, RFFL, HEXIM1, MUC1, GNAT1, SPIRE1, KDM3B, NOG, CALCB, FMO4,
RIPOR3, ZNF616, YEATS4, COL1A2, IQGAP2, PAFAH2, SNX22, WNT9A, HES4, UBE2L6, UBE2Q2P1, RPS14, APOA5, SOCS2, ZNF20, ATOSB, PDS5B, VCAN, FCHSD2, TLCD3B, PRND, MET, MIR449B, FGF8, GFI1B,
ITGA1, MARCKS, IL6, MTERF1, ZNF491, PRMT3, IGFBP3, PELO, COL14A1, AP3M2, SLC35B2, CDC20B, EPPIN, SNAPC4, PRSS50, ACSM1, KIF26B, SPOCK1, STXBP3, ZBTB39, ACTB, EML3, PPM1F, GGA1, MAN2C1,
INSL6, KCNE2, MYOF, SYT17, RERG, CENPS, EHD2, LIMD1, C8G, MIR3663, TGFB3, ZNF185, PIGZ, NMUR1, TMEM158, CRH, RNASE7, NRN1L, SCGB2A2, DLX3, DNASE1, LPIN3, ABR, CEBPD, JUND,
PXN, TTLL4, CSF3, HOXA5, TINF2, HIC1, SLC25A51, ARL2-SNX15, LMO1, DKK1, CCDC71L, DNAJC11, ESAM, UNC5CL, ARL5C, COL1A1, KCNB1, ZMYM2, GNAI3, CHD1L, MEI1, IFFO1, ARHGEF16, PDS5A, KRTAP5-5,
SNORA71D, EPC1, ACHE, TIMCC, BEND6, CA11, PDK2, SNX19, KCNE1, WFDC10A, MIR3167, ITGA10, POLR2C, ZNF593, SLC14A1, GADD45B, TMEM198, NEK1, OS9, PPP5C, ACE, PAX2, PPP2CB, AKR1B15, STK10,
ANXA2P2, MIR92B, TMEM184A, SPRY2, FAM225B, PERP, PLRG1, RASAL1, APBA1, RNF43, MUCL1, GRB2, UBE2Q1, YARS2, EDEM2, H19, CPNE4, GRK5, CDS2, PLEKHG2, TMEM170A, SRCIN1, TRAPPC5, OLFM2, GDF5,
MICAL2, TAFA3, SLC33A2, LARP7, NFKBIL1, CCDC88C, HCG25, FRS3, LIMK2, NAE1, OR4S1, LRRC59, MIR4443, RPS20, VTRNA2-1, TNFRSF21, INKA1, DIAPH1, P3H2, ARFGAP2, NOP10, PRAME, SACK1H, MAP4K5, EPHB3,
AVPR1A, TMEM121, SLC12A9, SLC14A2, DLL4, CTCF, GSE1
